dependent personality disorder
Homo sapiens, Harmonizome dataset DISEASES Text-mining Gene-Disease Association Evidence Scores

A personality disorder that is characterized by a pervasive psychological dependence on other people. (Human Disease Ontology, DOID_10931)

Set type: disease
Association: gene-disease associations from automated text-mining of biomedical literature
Measurement: association by text-mining

Genes (7):
ATG4C, LSS, TNFRSF14, KNTC1, SMPD1, MAOA, MAOB
